Organism: Homo sapiens
Source: ChEA3 tissue library, lymphatic
Content: genes co-expressed with the factor in samples of this tissue

Co-expressed genes (300):
GPRASP2, CAMSAP2, SPAG9, ANO6, RYK, MBNL2, LRIG3, SLC30A1, CCDC102B, PICALM, FLT1, ACTRT3, PPARG, ARL5B, CRYBG3, ITGAV, ZMYND11, IL31, ARHGAP21, MCTP1, FBN1, RB1CC1, AFDN, ARC, RDX,
BMP2, LRP6, PDLIM5, DCUN1D3, DDR2, DST, FAM171B, IER5, FERMT2, EPHA3, PREX2, SPRED1, KIDINS220, DIAPH2, ROCK2, CTNNA3, KIF5B, BCL6B, SLC35F5, ANK2, RHOB, DLC1, ARHGEF12, GPR161, PIK3CA,
LGALSL, OSBPL1A, CNN3, BTBD1, HIPK3, MAN1A2, NCKAP1, SLC10A6, PTPN21, MTMR12, ARL15, SCHIP1, RIN2, PLPP3, CADPS2, RNF217, TPST1, ARHGAP31, FKBP9, LYVE1, DNAJA4, RP11-382A20.3, HSPA6, PCDHGA2, GNAI1,
HECTD1, FNDC3B, YES1, ACER2, ZFYVE9, FSTL1, PARD3B, RNF148, DESI2, BMPR2, LPP, ADGRA3, PPP4R1, RNF133, RP11-216L13.21, TCEAL5, PIK3C2A, CALHM5, SVIL, CALCRL, ANGPT1, COL15A1, CCDC149, TJP2, ITGB1,
DNAJC3, MFAP3, KCTD20, TOPORS, AMOTL2, RALGAPA2, CAB39L, FIBIN, STOX2, KLHL3, SH3D19, HTR7P1, DIPK2A, COL14A1, MIB1, SOCS5, GASK1B, GALNT1, MOSPD1, RASSF8, PPP6R3, MAFA, HSPD1P18, PCYOX1, GOLIM4,
HECW2, FZD6, RP11-432N13.2, GPD1L, ARMCX1, IGSF3, EFNB2, TACC1, PJA2, DOCK4, PTGFRN, LNX1, PCMTD1, FREM1, UACA, POF1B, TWSG1, GZF1, TRAM1, ANGPTL2, OXR1, LCA5, IGHE, CHST3, ATL3,
TENT5A, CTD-2547E10.3, GOLGA4, OPA1, MDFI, MAN1A1, FAT4, FNIP2, KIF13A, HSD3B1, ALOXE3, LEPR, TINAGL1, ALDH7A1P2, RPL23AP80, GPC6, MID1, SMARCA1, HSPB1, TJP1, KDR, FAM114A1, RCAN1, FBXO30, RAPGEF4,
ZNF385D, LEPROT, NUDT19P5, STK38L, VGLL3, CACUL1, LRRTM3, SGCD, AHNAK, FZD4, HSPA7, RP11-357K9.2, ATP8B1, CD93, CPED1, ZNF300, ARHGAP29, RP11-745A24.1, GPAM, PTPRM, RAPGEF2, LRRC3, LRP11, PCDHB4, PDE5A,
FZD7, SRGAP2D, NR5A2, RP11-56H7.2, NFIA, UBR3, DPYSL3, DOCK9, SETD3, CACHD1, CIMAP3, EOGT, IL13RA1, HBP1, LATS2, RP11-365D23.4, GCOM1, EFR3A, ATRN, ITSN1, ADAM10, CNTN1, TEAD2, RAB3GAP1, PHLDB2,
PALMD, JAG1, LRCH2, PPP1R3C, RHOBTB1, IDE, RP11-403D15.1, SGCE, CDKN1C, UGGT2, NUFIP2, HSPA1A, KANK1, ARL5A, THBS2, CPNE8, ZC2HC1A, MPDZ, HSPA1B, BPNT2, MTCYBP21, NUAK1, ACOX1, MAP4K3, GLT8D2,
SPNS2, AC003080.4, CNRIP1, NET1, NDUFA9P1, FBXO45, CTD-2138O14.1, AHCTF1, INMT, PECAM1, IL6ST, GSN, RP11-811I15.1, SEPTIN10, ARRDC3, CYFIP1, CEP112, ZNF799, GUCY1A1, IGFBP5, SCARB2, RP5-862P8.2, EXT1, CPEB4, SPARCL1,
SPTBN1, PLXDC2, ADAM3B, SPRY3, BLZF2P, CDC42EP5, DCBLD1, SLK, TEK, BNIP3L, EXOC6B, NUDT4, TNPO1, PSCA, KLHDC10, CDON, AC091492.2, PLAAT3, PPIC, DUSP3, UBTD2, SASH1, DNAJC13, CTTN, FBXL14

Transcription factor: ZNF436 (zinc finger protein 436)
